ALK4
Homo sapiens, Harmonizome dataset Kinase Library Serine Threonine Kinome Atlas

activin A receptor, type IB. This gene encodes an activin A type IB receptor. Activins are dimeric growth and differentiation factors which belong to the transforming growth factor-beta (TGF-beta) superfamily of structurally related signaling proteins. Activins signal through a heteromeric complex of receptor serine kinases which include at least two type I and two type II receptors. This protein is a type I receptor which is essential for signaling. Mutations in this gene are associated with pituitary tumors. Alternate splicing results in multiple transcript variants.[provided by RefSeq, Jun 2010] (NCBI Entrez Gene Database, 91)

Set type: kinase
Association: substrate-kinase associations from high-thorughput phosphoproteomics data
Measurement: protein phosphorylation by PSPA

Genes (100):
RNF7, YLPM1, FAM174C, MATR3, EP400, TRIM33, TRIM36, IKBKB, GNL2, NPM3, ZBTB2, LIN37, PNISR, HP1BP3, PELP1, POLR3GL, MTRES1, EIF4G2, STK4, DNTTIP2, KCNMB4, ATN1, TUBB3, TUBB1, ABCC4,
EIF2B5, POLR2M, ANKHD1, ARID4A, IRAG1, BRMS1, STIMATE, CREBBP, BZW1, CAVIN4, HTATSF1, POLR2E, ARHGAP9, SMARCA4, CETN2, NUCLEOLIN, RPS18, MLPH, DIS3L2, NPHP1, WASHC2C, WASHC2A, CLGN, SMARCA2, NOM1,
TCOF1, SAFB2, TYSND1, INO80, NASP, SEL1L, GCOM1, MYBBP1A, SRCAP, CERS2, NOP2, STIMATE-MUSTN1, PCM1, RELA, BCLAF1, PCNP, SKA3, TRMT112, ADIPOR1, ANAPC5, ERCC6, TSR1, SLC4A2, UVSSA, RREB1,
NEK3, IGF2BP2, SNX19, CLASP2, GIT1, MDN1, CIRSR, HIRIP3, EIF1AD, BRF1, U2SURP, RPRD2, CLN3, CAST, LIG1, SNN, PRPF3, MAPK11, TANK, CHRM2, QSER1, PURB, MSL3, GPATCH11, PTK2
